Disease: Compton-North congenital myopathy
Species: Mus musculus
Database: Rat Genome Database disease ontology annotations
Description: A congenital myopathy that has material basis in homozygous mutation in the CNTN1 gene on chromosome 12q12 and that is characterized antenatally, by fetal akinesia, intrauterine growth restriction and polyhydramnios, and, following birth, by severe neonatal hypotonia, severe generalized skeletal, bulbar and respiratory muscle weakness, multiple flexion contractures, and normal creatine kinase serum levels.
Identifier: DOID:0080101
Synonyms: CMYO12; CMYP12; CNTN1-RELATED CONDITION; congenital myopathy 12; MYPCN
Parent terms: is a autosomal recessive disease; is a physical disorder; is a congenital myopathy; is a congenital myasthenic syndrome
Evidence codes: IAGP association of genotype and phenotype; ISO sequence orthology

Genes annotated directly (1):
- Cntn1 (contactin 1): IAGP from MouseDO; ISO from CTD; ISO from OMIM; 1 more
